Organism: Homo sapiens
Source: miEAA, NPInter mature

microRNAs (219):
hsa-miR-548d-3p, hsa-miR-511-5p, hsa-miR-221-3p, hsa-miR-877-3p, hsa-miR-4289, hsa-miR-410-3p, hsa-miR-2909, hsa-miR-1267, hsa-miR-15b-3p, hsa-miR-514b-3p, hsa-miR-618, hsa-miR-502-3p, hsa-miR-448, hsa-miR-302c-3p, hsa-miR-513a-3p, hsa-miR-200a-3p, hsa-miR-6807-3p, hsa-miR-3166, hsa-miR-548a-5p, hsa-miR-1321, hsa-miR-320d, hsa-miR-127-3p, hsa-miR-376a-5p, hsa-miR-369-3p, hsa-miR-664a-3p,
hsa-miR-3125, hsa-miR-1324, hsa-miR-944, hsa-miR-518a-3p, hsa-miR-490-3p, hsa-miR-548x-3p, hsa-miR-23a-3p, hsa-miR-922, hsa-miR-3170, hsa-miR-126-3p, hsa-miR-582-3p, hsa-miR-103a-2-5p, hsa-miR-888-3p, hsa-miR-208b-3p, hsa-miR-559, hsa-miR-548b-3p, hsa-miR-551b-3p, hsa-miR-942-5p, hsa-miR-1252-5p, hsa-miR-300, hsa-miR-27b-3p, hsa-miR-373-3p, hsa-miR-466, hsa-miR-548a-3p, hsa-miR-488-3p,
hsa-miR-4277, hsa-miR-524-3p, hsa-miR-380-3p, hsa-miR-935, hsa-miR-217-5p, hsa-miR-623, hsa-miR-3143, hsa-miR-320c, hsa-miR-526b-3p, hsa-miR-337-3p, hsa-miR-3123, hsa-miR-101-3p, hsa-miR-2053, hsa-miR-892b, hsa-miR-146a-3p, hsa-miR-6866-3p, hsa-miR-433-3p, hsa-miR-190b-5p, hsa-miR-548c-3p, hsa-miR-670-3p, hsa-miR-548e-3p, hsa-miR-154-3p, hsa-miR-653-5p, hsa-miR-1301-3p, hsa-miR-192-3p,
hsa-miR-4282, hsa-miR-4310, hsa-miR-548k, hsa-miR-215-5p, hsa-miR-1323, hsa-miR-216a-3p, hsa-miR-580-3p, hsa-miR-26b-3p, hsa-miR-302a-3p, hsa-miR-563, hsa-miR-3185, hsa-miR-491-3p, hsa-miR-33a-3p, hsa-miR-4326, hsa-miR-381-3p, hsa-miR-320a-3p, hsa-miR-1248, hsa-miR-603, hsa-miR-33b-3p, hsa-miR-190a-5p, hsa-miR-548u, hsa-miR-23c, hsa-miR-96-3p, hsa-miR-548h-5p, hsa-miR-9-3p,
hsa-miR-2117, hsa-miR-543, hsa-miR-500a-3p, hsa-miR-573, hsa-miR-424-3p, hsa-miR-548o-3p, hsa-miR-590-3p, hsa-miR-374a-3p, hsa-miR-4276, hsa-miR-320b, hsa-miR-3148, hsa-miR-496, hsa-miR-487a-3p, hsa-miR-340-5p, hsa-miR-548w, hsa-miR-21-3p, hsa-miR-548t-5p, hsa-miR-424-5p, hsa-miR-29b-2-5p, hsa-miR-219a-2-3p, hsa-miR-499a-3p, hsa-miR-130a-3p, hsa-miR-4251, hsa-miR-4256, hsa-miR-550a-3p,
hsa-miR-370-3p, hsa-miR-606, hsa-miR-374b-3p, hsa-miR-16-1-3p, hsa-miR-1251-5p, hsa-miR-655-3p, hsa-miR-495-3p, hsa-miR-188-3p, hsa-miR-340-3p, hsa-miR-520d-3p, hsa-miR-4328, hsa-miR-452-3p, hsa-miR-527, hsa-miR-3162-5p, hsa-miR-183-3p, hsa-miR-7-1-3p, hsa-miR-136-3p, hsa-miR-600, hsa-miR-3120-3p, hsa-miR-330-3p, hsa-miR-6504-5p, hsa-miR-548i, hsa-miR-218-2-3p, hsa-miR-338-3p, hsa-miR-1207-3p,
hsa-miR-1264, hsa-miR-186-3p, hsa-miR-1283, hsa-miR-3183, hsa-miR-3156-5p, hsa-miR-409-3p, hsa-miR-409-5p, hsa-miR-5688, hsa-miR-142-3p, hsa-miR-208a-3p, hsa-miR-640, hsa-miR-586, hsa-miR-107, hsa-miR-483-3p, hsa-miR-3064-5p, hsa-miR-1256, hsa-miR-450b-3p, hsa-miR-501-3p, hsa-miR-3145-3p, hsa-miR-3121-3p, hsa-miR-181a-2-3p, hsa-miR-30b-3p, hsa-miR-128-3p, hsa-miR-323a-3p, hsa-miR-3681-3p,
hsa-miR-1911-3p, hsa-miR-203a-3p, hsa-miR-628-3p, hsa-miR-548j-5p, hsa-miR-1184, hsa-miR-4272, hsa-miR-371a-3p, hsa-miR-634, hsa-miR-3065-3p, hsa-miR-4323, hsa-miR-891a-5p, hsa-miR-3163, hsa-miR-548g-3p, hsa-miR-30c-1-3p, hsa-miR-193b-3p, hsa-miR-23b-3p, hsa-miR-149-3p, hsa-miR-548l, hsa-miR-200b-3p, hsa-miR-3136-5p, hsa-miR-3173-3p, hsa-miR-541-3p, hsa-miR-616-3p, hsa-miR-548n, hsa-miR-1180-3p,
hsa-miR-521, hsa-miR-326, hsa-miR-29a-5p, hsa-miR-155-3p, hsa-miR-654-3p, hsa-miR-514a-3p, hsa-miR-505-3p, hsa-miR-140-3p, hsa-miR-200c-3p, hsa-miR-30e-3p, hsa-miR-146b-5p, hsa-miR-934, hsa-miR-3133, hsa-miR-615-3p, hsa-miR-608, hsa-miR-765, hsa-miR-7-2-3p, hsa-miR-545-3p, hsa-miR-4270

microRNA set: HNRNPA2B1
